Gene-disease associations from all sources, text mining included, DisGeNET
Organism: Homo sapiens

Craniofacial ulnar renal syndrome: MASP1, COLEC11, COLEC10
Craniolenticulosutural Dysplasia: SEC23A
Craniomandibular osteopathy: FAM20C, SCARF2, SLC37A2
Craniometaphyseal dysplasia, autosomal recessive type: GJA1, ANKH
Craniopagus: CHD7
Craniopharyngioma, Child: BRAF, CTNNB1
Craniosynostosis with Ectopia Lentis: ADAMTSL4
Craniosynostosis, Adelaide Type: BCL2L12
Craniosynostosis, Philadelphia Type: IHH, TCF12
Craniotubular Hyperostosis: SOST, LRP5, WNT4, WNT5B
Craving for alcohol: AR, LEP, TAC1
Crazy paving pattern on pulmonary HRCT: CSF2RA, CSF2RB, OAS1
Creutzfeldt-Jakob Disease, Heidenhain Variant: PRNP
Cri du chat: CTNND2, SEMA5A, VPS13B
Cribriform Neuroepithelial Tumor: SMARCB1, MIP, TYR
Crisis state: GATA1, VEGFA
Crisscross Heart: GJA1
Critical congenital heart disease: CSF2, LAMC2, CHDH
Critical lower limb ischemia: OPRM1, VEGFA, APLN
Cronkhite-Canada Syndrome: STK11, PTEN
Crooke Cell Adenoma: POMC
Crowded carpal bones: NOTCH2
Crush syndrome: MB
Crusted scabies: STAT1
Crusting erythematous dermatitis: PEPD, FOXP3
Cruveilhier-Baumgarten Syndrome: AVP, DGUOK, NOS3, VEGFA
Cryofibrinogenemia: TREX1
Cryoglobulinemic glomerulonephritis: CCL2
Cryoglobulinemic vasculitis: MS4A1, KRT20, RTEL1, TSLP, IFNL3
Cryohydrocytosis, Stomatin-Deficient, with Mental Retardation, Seizures, Cataracts, and Massive Hepatosplenomegaly: SLC2A1
Cryptitis: CXCL8, RELA, SYT1, GORASP1, WNK1
Cryptococcus gattii infection: CSF2
Cryptogenic Partial Complex Epilepsy: SCN3A
Cryptogenic late-onset epileptic spasms: STXBP1
Cryptogenic multifocal ulcerous stenosing enteritis: PLA2G4A
Cryptogenic pulmonary eosinophilia: IL5, MYDGF, IL25
Cryptophthalmos: FRAS1, FREM2, GRIP1, TWIST2, FREM1
Cryptophthalmos, Unilateral or Bilateral, Isolated: FREM2
Cryptotia: FREM2
Cryptozoospermia: NR5A1, TEX15, TDRD9
